# Elastosis perforans serpiginosa

Organism: Homo sapiens
Source: Enrichr library Rare Diseases AutoRIF ARCHS4 Predictions
Set type: genes associated with a disease
Resource: https://amp.pharm.mssm.edu/geneshot/

Genes (200):
A1BG A1CF A2M ABCB11 ABCB4 ABCG5 ABCG8 ACAA1 ACOT12 ACOX2 ACSL1 ACSM2A ACSM2B ACSM5 ADH1A ADH1B ADH1C ADH4 ADH6 AFM AGT AGXT AGXT2 AHSG AKR1C4
ALB ALDH4A1 AMBP ANGPTL3 AOX1 APCS APOA2 APOA5 APOC1 APOC2 APOC3 APOC4-APOC2 APOF APOH ARG1 ASGR1 ASGR2 BAAT BHMT2 C1RL C1S C2 C3P1 C4A C4B
C4BPA C4B_2 C5 C6 C8A C8B C9 CD14 CD163 CD302 CES1 CFB CFH CFHR2 CFHR3 CFHR4 CFHR5 CFI CP CPB2 CXCL16 CYP27A1 CYP2A6 CYP2B6 CYP2C8
CYP2C9 CYP2D6 CYP2E1 CYP4A11 CYP4A22 CYP4F2 CYP4F3 CYP8B1 DPYS EHHADH ENTPD5 EPHX1 F11 F12 F13B F2 F5 F7 F9 FBP1 FCN2 FGA FGB FGG FGL1
FMO3 FMO5 FTCD G6PC1 GBP7 GCKR GJB1 GLYAT GLYCTK GYS2 H6PD HAL HAO1 HAO2 HGD HGFAC HNF4A HNMT HP HPD HPN HPR HPX HRG HSD17B6
HYAL1 IL13RA1 INHBC ITIH1 ITIH2 ITIH3 ITIH4 KNG1 LPA LRG1 MASP2 MAT1A MBL2 MLXIPL MST1 MST1P2 MTND4P20 NPL NR1H4 NR1I2 ORM1 ORM2 OTC PAH PGLYRP2
PIPOX PLG PLGLB2 PON1 PROC PRODH2 PROS1 RBP4 RBP5 RGN RP11-903H12.5 RP4-608O15.3 RP5-966M1.6 SAA4 SARDH SDS SEC16B SELENOP SERPINA1 SERPINA10 SERPINA11 SERPINA4 SERPINA5 SERPINA7 SERPINC1
SERPIND1 SERPINF2 SLC22A1 SLC22A10 SLC22A7 SLC25A47 SLC2A2 SLC38A3 SLCO1B1 SLCO2B1 SNTB1 TAT TDO2 TF TFR2 TGOLN2 TMBIM1 TMPRSS6 TMT1A UGT1A4 UGT2B10 UGT2B4 UGT2B7 UROC1 VTN
